Familial thyroid dyshormonogenesis
Homo sapiens, Orphanet rare diseases and associated genes

Familial thyroid dyshormonogenesis is a type of primary congenital hypothyroidism, a permanent thyroid hormone deficiency that is present from birth, which results from inborn errors of thyroid hormone synthesis.

Identifier: ORPHA:95716
Parent terms: is a Rare syndromic intellectual disability without multiple congenital anomalies/dysmorphic syndrome; is a Primary congenital hypothyroidism without thyroid developmental anomaly

Associated genes (6):
- TPO (thyroid peroxidase): disease-causing germline mutation(s), PMID:20537182 PMID:21543982
- IYD (iodotyrosine deiodinase): disease-causing germline mutation(s), PMID:20537182 PMID:21543982
- DUOXA2 (dual oxidase maturation factor 2): disease-causing germline mutation(s), PMID:20537182 PMID:21543982
- SLC5A5 (solute carrier family 5 member 5): disease-causing germline mutation(s), PMID:20537182 PMID:21543982
- TG (thyroglobulin): disease-causing germline mutation(s), PMID:20537182 PMID:21543982
- DUOX2 (dual oxidase 2): disease-causing germline mutation(s), PMID:20537182 PMID:21543982
